Organism: Xenopus tropicalis
Source: Gene Ontology annotations
Aspect: molecular function
Evidence codes: IEA electronic annotation

Genes annotated directly (1):
- prkce (protein kinase C epsilon): enables, IEA

GO term: diacylglycerol-dependent, calcium-independent serine/threonine kinase activity
Catalysis of the reaction: ATP + a protein = ADP + a phosphoprotein. This reaction is activated by diacylglycerol but not by calcium.
Identifier: GO:0004699
Synonyms: calcium-independent PKC activity; novel protein kinase C activity
Parent terms: is a diacylglycerol-dependent serine/threonine kinase activity
